microRNA set: plasma lipoprotein particle assembly (GO:0034377)
Species: Homo sapiens
Database: miEAA, GO Annotations indirect mature

microRNAs (2):
- hsa-miR-30c-5p
- hsa-miR-30e-5p
